CBX2
Homo sapiens, miEAA, NPInter mature

microRNAs (48):
- hsa-miR-3121-3p
- hsa-miR-30d-3p
- hsa-miR-520h
- hsa-miR-936
- hsa-miR-562
- hsa-miR-3064-3p
- hsa-miR-16-1-3p
- hsa-miR-520g-3p
- hsa-miR-449b-3p
- hsa-miR-30e-3p
- hsa-miR-6838-5p
- hsa-miR-4500
- hsa-miR-3184-3p
- hsa-miR-17-3p
- hsa-miR-424-3p
- hsa-miR-106a-3p
- hsa-miR-503-5p
- hsa-miR-4458
- hsa-miR-30b-3p
- hsa-miR-149-3p
- hsa-miR-30a-3p
- hsa-miR-195-3p
- hsa-miR-4290
- hsa-miR-20a-3p
- hsa-miR-15b-3p
- hsa-miR-30c-1-3p
- hsa-miR-93-3p
- hsa-miR-151a-3p
- hsa-miR-512-3p
- hsa-miR-545-3p
- hsa-miR-3192-5p
- hsa-miR-10b-3p
- hsa-miR-20b-3p
- hsa-miR-4323
- hsa-miR-423-5p
- hsa-miR-1908-5p
- hsa-miR-15a-3p
- hsa-miR-98-5p
- hsa-miR-499a-3p
- hsa-miR-548q
- hsa-miR-106b-3p
- hsa-miR-497-3p
- hsa-miR-875-3p
- hsa-miR-934
- hsa-miR-663a
- hsa-miR-103b
- hsa-miR-6504-3p
- hsa-miR-186-3p
